Gene set: THP-MVs proteomics-silac
Species: Homo sapiens
Database: Enrichr library Enrichr Users Contributed Lists 2020
Set type: gene lists contributed by users
Resource: https://maayanlab.cloud/Enrichr

Genes (41):
ACOT13, ACTR2, BANF1, CLPP, CMPK1, COX20, CPOX, CSTA, CYFIP1, DSP, GMPS, GNAI3, HMGA1, HP1BP3, HSD17B10, KPNA4, LMNB2, MRPS10, MRPS25, NDUFAF4, NDUFB3, NUDCD2, NUP62, PEPD, PGM3,
PRDX2, PRKAR1A, PSMA2, PSMB5, PSMD4, PUF60, RAB9B, RACGAP1, RPL29, RPS28, SCRN1, SEC31A, SEH1L, SERPINB9, SMARCE1, VAPB
